Organism: Homo sapiens
Source: DisGeNET, all sources
Class: Neoplastic Process

Score 0.3 or more (2):
MYC SDHD

Score 0.1 to 0.3 (3):
- TP53 (tumor protein p53)
- CD274 (CD274 molecule)
- KRT20 (keratin 20)

Score below 0.1, mostly text-mined (221):
KIT, PDCD1, LIAT1, CDKN2A, PIK3CA, PDGFRA, PIK3CB, PIK3CD, PIK3CG, ALK, ATOH1, BCL2, TP63, MIR375, ASCL1, BMI1, CTLA4, EZH2, INSM1, NCAM1, PAX5, RB1, RPE65, SST, UVRAG,
CKAP4, SATB2, SMUG1, AHR, APC, EGFR, ETFA, FHIT, MCC, MDM2, CD200, MUC1, MYCL, NTRK1, PTPRC, SYP, TP73, TTF1, CD163, FOXP3, MRTFA, DNER, MICA, ADAM10, PARP1,
JAG1, AKT1, ALOX15, BIRC5, BAX, CCND1, BRAF, CASP3, CD9, MS4A1, CD68, CD151, CHGA, CLIC1, CLTA, CCR4, COL11A2, CTNNB1, SARDH, ATN1, DUSP2, ENO2, ERBB2, ERBB3, EWSR1,
FCGR3A, FCGR3B, FGFR1, FLI1, FLII, GJA1, GPC3, GLI1, GPR4, GUCY2D, HLA-A, HLA-DRB1, HRAS, HSPA4, HTC2, IFNA2, IL4, IDO1, KRAS, KRT5, KRT8, LDHB, SMAD4, MCL1, MCM4,
MCM6, MCM7, MDM4, KITLG, MGMT, CD99, MMP10, MMP12, MSMB, MST1, MST1R, NEUROD1, NGF, NOTCH1, NOTCH2, NOTCH3, PEBP1, PAFAH1B1, PDGFA, PECAM1, POU3F2, POU4F3, PTPA, MAP2K7, PTEN,
PTGS2, PTPRG, REST, S100A9, CCL17, SDHB, SELE, SHBG, SHH, SLN, SNAI2, SORD, SOX2, STAT3, STAT5B, TDO2, PRDX2, TERT, NKX2-1, TLR1, TLR2, TLR4, TWIST1, TNFRSF4, TYR,
VEGFA, VIM, YWHAE, CXCR4, AXIN1, AXIN2, FZD4, GPR65, TMEFF1, SPHK1, SELENBP1, ZBTB24, CDK2AP2, NDRG1, GNLY, POSTN, IGF2BP3, SUB1, SDS, RPP14, RASSF1, SF3B1, BRD4, LPAR3, CLIC4,
SGSM3, LAMTOR2, GPR132, SH3GLB1, SF3B6, SPA17, CCHCR1, TET2, BPNT2, IMP3, FBXW7, MMP26, MRTFB, EP400, LGR6, PIEZO2, MMP28, CD276, ARHGAP24, TMPRSS13, CCDC54, SPPL2A, LMLN, MRGPRX3, MRGPRX4,
CEP20, CD200R1, GPR151, PRUNE2, OXER1, DDX53, ASXL1, GPRC6A, MRGPRX1, MMS, ABCB5, SLC35B2, LINC01194, MIR203A, VN1R17P, GPR166P, KRT8P3, BCC1, COMMD3-BMI1, LOC110806263, H3P8

Disease: Merkel cell carcinoma
UMLS: C0007129
